# H3K79me2_H9

Organism: Homo sapiens
Source: Harmonizome dataset Roadmap Epigenomics Histone Modification Site Profiles
Set type: histone modification site profile
Association: gene-histone modification site profile associations by modification of histone near gene in cell or tissue
Measurement: histone DNA-binding by ChIP-seq

Genes (613):
HEY2, NDC80, CLUHP3, TMEM200B, RPL27A, TMEM60, ADRM1, SLC9A8, LEFTY1, RASL10B, OTUD6B, TIMM29, EXOC1, CUTA, RFNG, USPL1, NUP155, SNORD52, LZTR1, POLR1C, DHRS13, PIN1, DOCK1, CCT3, IRGQ,
GSTCD, PSMB1, ZNF646, ANKRD42, ATG16L1, TMEM186, STAT6, TTI1, C11ORF48, PEX10, VPS41, TIMCC, PLA2G3, NOP16, PRELID3A, METTL6, BAG1, RAMAC, LRFN3, OC90, PRDM4, ZNF793, UQCRC1, DPH3, MAPK7,
DYNC1LI2, BLOC1S3, MIR1306, TRIAP1, MYO9B, DBI, PTCD3, MIR103B1, RITA1, TRMT2A, KIF20B, LRSAM1, PSMC3IP, KIF20A, CPOX, ZDHHC22, MROH8, PRKACB, SNX32, XPO5, LIN7C, GTF2H1, RAD1, ZNF565, RHNO1,
MIR301A, RPL26, TK1, DHX30, DROSHA, MED17, CYB561D2, RPS28, PGD, SUPT4H1, MIR4316, HSPE1, HNRNPA2B1, EEF1B2, SLC25A40, HNRNPA1, BDNF-AS, IRAK4, ATP6V1D, CPSF3, VCPIP1, SNHG5, SNORD88A, CACNB1, PRMT6,
POLR1A, TIMM9, SNORA51, CWC15, NCSTN, TIMM8B, PSME2, SNORD36B, BUB1B, UFD1, LOC100630918, BRD9, RPL19P12, MIR3671, RBM8A, RNF214, FUCA2, RRN3, TOX4, PRR19, MIR18A, ZNF236, SCARNA15, CYC1, ALKBH1,
LOC145783, ZNF568, SPG7, HSPE1-MOB4, CCT8, KPTN, LNP1, MIR1827, UTP4, HSD11B2, PHAX, SLC25A6, CTSA, RAD54L2, DGCR6L, CD24, GZF1, YIPF4, NUDCD2, ZNF213, AUP1, TMEM125, ENY2, CSTF1, TSSC4,
JUN, RPL4, RTCA, CMC2, MIR4646, DCAF16, DLG4, POP1, ZNF579, MAF1, FLJ42351, GABPB1, SKIC3, RPUSD2, ATP5ME, EMC6, SLIRP, PSMD3, PHYKPL, RPL7, EIF2B1, SWI5, EAF1, RFXANK, OSTM1,
KRI1, RANBP1, ATP5MC3, KCND2, SNORD60, SNORD58A, SCARNA11, SRPRA, RIC8A, TRAPPC2L, WDR83, RPL31, FAM216A, MIR3618, TRRAP, KIN, AFMID, LINC00265, TMEM126B, C5orf22, HAUS8, CHCHD1, MRPL47, SERPING1, RPL27,
SRP72, WDPCP, SNORD72, TMSB4X, C16orf95, GALNT15, SNORD24, DBF4, SLC26A11, TTK, NDUFS3, SNORD116-11, SNORA63, CDIP1, DSN1, ESYT1, GOLGA2, SSB, CBX3, SNORA17A, RPL15, FIS1, CEP95, NUF2, ZNF385A,
DHX8, SERP1, ITGB1BP1, RNF113A, ZNF668, SNORA71E, ELOF1, UBR7, NDUFA1, BTF3, UGDH, NT5DC2, STX6, SNORD46, KIAA0586, APEX2, EIF2S1, SLC3A2, AIRIM, ADAMTS13, EDF1, SNORA24, TIMM44, CREB3L4, SNORD26,
HSD11B1L, GPR3, MCAM, PHTF2, RPL21P28, SNORA67, SPRTN, RPL29, TCF12, CCN1, DSE, SFT2D3, GIGYF1, ACAD10, RPL13A, VPS11, TAF3, NCAPG, IMP4, POLR1H, BRIX1, CPXM1, ZWILCH, ALG2, ATP5F1C,
SNORD116-8, LSM1, SRRM1, TSPAN4, TNR, BRD8, GABARAPL2, RASSF7, NUDCD1, SNORD59B, GRPEL1, YIPF2, DDX42, POGZ, SNORA7B, NKIRAS1, ZNF576, POMP, STMN1, SMTN, BUB1, DDX5, NUP188, C2orf76, UNC119B,
OR10P1, SNORA19, RRAGA, PSMC4, ADAMTS12, GPALPP1, BAG4, C8orf44, ZNF582, BST2, SNORD83B, RAB14, TMEM250, MIR937, KDM4D, TSPYL1, RUVBL2, SPINT1, DCLRE1A, NDUFS1, TMCO1, TMX2-CTNND1, TCP1, MIR17, RAB2B,
POP4, TRIP13, DHFR, ZNF696, PER1, TEFM, STOML1, DTL, WDR4, ILKAP, CROCCP3, TXNL4B, RTTN, NEURL1B, TFIP11, FOXRED1, GIN1, ALG6, SNORA13, PRR5-ARHGAP8, ZNF425, IFT20, SMG9, SNORD27, ID1,
TEDC2, OXNAD1, CRELD2, MED20, SNORD54, MUTYH, COPG1, HELQ, AURKA, NDUFAF5, TRMT5, MIR103A1, BTD, PPP1R14B, WDR26, SRFBP1, SGSH, CBX5, BORCS8-MEF2B, SETD6, MDH2, ZMAT5, RNU6ATAC, DHX38, STYXL1,
TBCC, SNORD101, SNORD74, SEMA4F, GALNS, GON7, PMAIP1, KLC2, PER3, CHMP5, ZNF496, WDR77, C11orf24, DDX54, TRIM23, UTP11, SNORA61, FOXM1, MIR3146, C18orf54, SPC25, SNORA81, IGF2BP2-AS1, MIR3917, CGGBP1,
CHTF8, TNFSF9, POLH, TIMM21, CDC26, SNORD59A, GAS5, DAP3, ERH, ROCK1P1, MIEF1, KIAA1328, RPL8, MRPS7, SDHD, RGS5, SHARPIN, CABLES2, MTFR1L, KBTBD4, TPM1, SNORD68, GATC, SNORD139, BORCS8,
MRPS18C, ARSK, ZNF626, INTS12, C8orf44-SGK3, BCL2L12, B9D1, ZNF264, PTGIS, SNORA78, DCTD, TRIM46, PRPF4, NDUFA7, C3orf38, YBEY, COA5, CALU, RPL32P3, KRTCAP2, LYSET, PGGHG, MIR1301, ZNF622, YY1AP1,
MBLAC1, LAMTOR2, NUB1, GABPB1-IT1, BLOC1S2, SNORA29, CENPI, SNORA26, DESI1, RGS16, GPS1, SMIM15, C1orf52, GINS4, ORC6, SNHG9, SNORD49A, MIR4427, OR13H1, SARNP, SNORD45B, TFPT, RPRD1B, TUFM, MIR4498,
EIF4E2, HMGA2, METTL4, MIR629, MYRF-AS1, ATPSCKMT, STK33, SYVN1, FLII, HTRA2, LOC100379224, NUFIP1, STK4, EXOC8, BYSL, NSUN5, SNORD15B, GPR183, APBB3, RPS27A, TPGS2, MTMR9, ZKSCAN4, CCDC124, PTCD1,
MIR4261, TAF12, PSPC1, TUBB6, YIPF3, EIF2A, ACTR6, GTF2H3, SNORD49B, DDA1, ANKRD36BP1, ZNF398, DSCC1, NCAPD2, DXO, SCNM1, DIAPH1, SECISBP2, LYSMD1, CPSF4, CASKIN2, SUN5, TMX2, FAU, FADS2,
HACL1, NOL7, MIR1248, IRF3, MRPL16, SOCS1, SEC61B, ACSS2, SNORA9, MOAP1, CENATAC, COX5B, MIR1272, COPA, SMARCD1, HMMR, TOMM70, SLC38A6, SEC24C, TTYH1, IKBIP, POLR2L, ACTB, ATP5PB, RPL21,
ZNF829, TEX10, SPAG7, SCYL1, MSH3, DUS2, ESF1, SNX29, M6PR, SCARNA12, SON, TUBB2B, UQCR10, STK25, KCTD7, UBL7, GEMIN7, HELLS, DCAF10, BRAT1, POP7, MIR641, MIR4779, SCGB3A2, ALG12,
INTS7, RPL24, CTC1, RIDA, RINT1, ZNF420, VPS35, PAGR1, PUS7L, MAT2A, PRKRIP1, SLC39A9, BAP1, PLXNB1, SNORD92, CASP2, TLCD3A, PITPNB, PSMA4, MDH1, MIR3185, USO1, ZC3H10, BRAP, RPS6KB2,
HIGD2A, SLC25A5-AS1, HPS5, MICOS13, NDUFS8, ERLIN1, ELP2, PLK4, XRCC6, RPL13AP5, MIR4797, ZNF41, MAN2B1
